# Lung-basophil

Organism: Homo sapiens
Source: Enrichr library Tabula Sapiens
Set type: marker genes of a cell type
Resource: https://tabula-sapiens-portal.ds.czbiohub.org/

Genes (100):
RPL18, RPS3A, RPL7A, RPS15A, MYL6, RPL26, S100A4, RPS7, RPL6, UBA52, EEF1A1, TMSB4X, RPLP2, RPL9, RPL37, RPS11, ANXA1, LGALS3, RPL13A, OAZ1, RPL5, RPS14, RPL29, RPS27, RPL39,
RPS9, H3-3B, HLA-DRA, RPL23A, RPL19, FTH1, RPL10A, RPL15, RPS15, RPL32, RPL30, MT-CO2, FAU, RPL8, MT-CO3, MT-ND4, RACK1, CD63, RPL3, MT-CYB, UBB, RPS27A, RPS23, RPS5, RPS6,
SRGN, RPL35A, RPL21, MT-ATP6, RPS24, RPS3, RPSA, CSTB, RPL37A, RPLP1, RPL14, B2M, S100A6, RPL34, RPS4X, VIM, FTL, RPS13, RPL11, TPT1, PLIN2, S100A11, RPS16, APOC1, CTSD,
MT-ND2, RPL41, TYROBP, RPL12, RPS8, TMSB10, MT-ND1, PTMA, APOE, MT-ND5, C1QA, MT-ND3, NACA, RPL18A, RPL28, CD74, RPS2, RPS28, RPS18, FOS, MT-CO1, FCER1G, RPS19, TPSAB1, EIF1
